Organism: Mus musculus
Source: MSigDB 2026.2.Mm, Mammalian Phenotype Ontology

Members (44):
Agt Ahr Aqp4 Arhgdia Bmi1 Bmp15 Cebpb Cpeb3 Crybb2 Edn2 Efna5 Esr2 Fancl Fkbp4 Gata4 Gja1 Il33 Lsm14b Mst1r Ncoa3 Nhlh2 Nos1 Nos3 Npc1 Nr2c2
Nr5a1 Nrip1 Oas1d Olfm1 Pappa Pde4d Pgr Prkaa1 Ptger2 Ptgs2 Ptx3 Rnf111 Sh2b1 Tmco1 Tnfaip6 Tshr Wt1 Zp2 Zp3

Gene list: MP_DECREASED_SUPEROVULATION_RATE
decreased ability of a female to be induced to ovulate resulting in fewer than the expected number of ova after treatment with specific gonadotrophic hormones
Exact source: MP:0031420
